NFKB1 (nuclear factor kappa B subunit 1)
Homo sapiens, ChEA3 tissue library, upper GI

Content: genes co-expressed with the factor in samples of this tissue

Co-expressed genes (300):
CTB-60B18.23, TCP1P1, EBI3, MS4A6E, KCNK13, RPL30P7, AF228730.13, RP3-341D10.1, SRMS, MTCO1P28, RPL12P31, RP11-147K6.1, DCANP1, TIPE2, RPS7P12, TPT1P10, CTD-2396E7.7, TRPC5, GPBAR1, RP11-24H1.1, RPL21P67, CD74, AC009091.1, RPL12P41, PKD1L2,
SOX5P1, NUTM1, TTLL13, LGMN, FTLP2, MNDA, HLA-DRA, LACC1, MAP3K8, RUBCNL, RP11-501M7.1, AOAH, LCP2, TAF4, C3AR1, CEBPB, AC068657.2, PFKFB3, TLR4, CTB-47B8.5, LAGE3P1, HLA-DPA1, MTOR, CD163L1, ALAS1,
CHMP7, MRPS30, NFE2L3, GADD45A, GIMAP5, HLA-DRB4, NPL, TAGAP, RGS1, SAMSN1, CYBB, LILRB5, CD300A, STXBP2, RGS2, RPS12P23, ADRM1, EFHD2, ACOT4, WBP1L, PSAP, RP11-43D4.2, NUAK2, C1QC, C19orf84,
RBBP6, CTD-2036J7.1, RP11-15J10.1, C1QB, INPP5E, SAT1, CD44, PTPN6, C1QA, CD33, CD200R1, IL3RA, ZMYND15, MRTFA, TNFAIP2, PSME3, SH3TC1, PIP4K2C, RNASE10, SPSB2, CXCL10, GCC1, SLC39A1, AHSA1, CCR1,
RPL10AP2, PTPRC, DIAPH1, CXCL16, DDX5, CAP1, TPM3, CXCL8, GARS1, DPEP2, FLII, MYH9, TNFRSF4, CITED4, GHDC, CCT2, EHD4, CAPRIN1, CCR2, CEBPA, MARK2, MSN, XAB2, BCAP31, HLA-DRB1,
EIF3FP3, STARD7, FLNB, CAND1, LPCAT1, CHMP4B, NFKB2, IRAK1, PSMD2, AEN, GGT7, VOPP1, EEF1A1P8, RAB5C, ACER3, SRXN1, BAG3, VCP, CCDC71, GART, SEC61A1, ADAP2, SLC12A7, MOGAT1, RAPGEF1,
RAB3D, TNFRSF10B, IDH1, TBC1D22A, KBTBD4, GSR, HLA-DRB3, VASP, PFN1, PTPN23, EIF4G1, GRM1, TRAF3, P4HB, RPN1, PRSS23, BMS1P16, SPI1, MS4A7, UBC, TXNRD1, UCN2, CARD16, CHI3L2, RP11-500M8.7,
TNFRSF12A, TAGLN2, FOXN2, NQO1, RP11-685B14.1, TRIM47, LAMP1, EDEM1, APP, KRT7, NCF2, ZNF603P, SLC3A2, DHCR24, BCL7B, AHRR, UBE3C, ARPC1B, MPEG1, ARHGDIA, TNIP2, CAPZA1, PSTPIP2, CHRM4, AGAP3,
KRT87P, ACTB, RPUSD1, CTSZ, HLA-DQB1, CCNE1, SND1, SDC4, TLR6, RPL23P10, GDI2, HSP90AB1, BNIP3P11, ITGA3, TFE3, DLST, CLPTM1, MFN2, CYFIP1, OSBPL2, HTATIP2, TMBIM6, CXCL3, GNS, ISY1-RAB43,
SELL, GPR39, CPNE7, HIF1A, UNC13D, CAPN1, MAPKAPK2, ANXA2, SIGLEC7, MMP14, NINJ2, IQGAP1, ULBP3, LIMK2, DAZAP2, TKT, PITRM1, SRGN, BCAR3, MCL1, MYOF, ATG16L1, NUP188, AP1B1, ALDOA,
ITCH, PEX5, CDCP1, SLC39A14, PRAG1, IARS1, STAB1, BST2, RP4-730K3.3, RANGAP1, RP11-598P20.3, RPN2, SLC20A2, IFITM1, ACTG1P1, TOMM34, YTHDF1, VSTM5, DAG1, VAV2, TUFT1, KRT80, HSPB1, PLAU, ARF1,
UBQLN1, AC005336.4, CTD-2010I16.1, CHRNG, EEF2, OXCT2, PRPS1P2, CCT3, JUP, AIF1, NKRF, MARS1, CS, ATP2A2, TNFRSF1B, VDAC1, TAP2, PKM, KRT18, GJA3, STAT1, ACTG1, CTD-2312P21.1, ITGB4, POLR2B
